# AP-2 adaptor complex binding

Organism: Xenopus tropicalis
Source: Gene Ontology annotations
Aspect: molecular function
Evidence codes: IBA biological aspect of ancestor

Binding to an AP-2 adaptor complex. The AP-2 adaptor complex is a heterotetrameric AP-type membrane coat adaptor complex that consists of alpha, beta2, mu2 and sigma2 subunits and links clathrin to the membrane surface of a vesicle. In at least humans, the AP-2 complex can be heterogeneric due to the existence of multiple subunit isoforms encoded by different alpha genes (alphaA and alphaC).

Genes annotated directly (1):
- otof (otoferlin): enables, IBA

Identifier: GO:0035612
Parent terms: is a protein-containing complex binding
